# tRNA-uridine 2-sulfurtransferase activity

Organism: Schizosaccharomyces pombe
Source: Gene Ontology annotations
Aspect: molecular function
Evidence codes: IBA biological aspect of ancestor; IDA direct assay; IEA electronic annotation

Catalysis of the reaction: AH2 + ATP + S-sulfanyl-L-cysteinyl-[protein] + uridine(34) in tRNA = 2-thiouridine(34) in tRNA + A + AMP + diphosphate + H+ + L-cysteinyl-[protein].

Genes annotated directly (3):
- ctu1 (cytosolic thiouridylase subunit Ctu1): contributes to, IDA (has input SPOM_SPATRNALYS.02; part of tRNA wobble position uridine thiolation) PMID:18391219; IDA (has input SPOM_SPATRNALYS.04; part of tRNA wobble position uridine thiolation) PMID:18391219
- ctu2 (cytosolic thiouridylase subunit Ctu2): contributes to, IDA (has input SPOM_SPATRNALYS.03) PMID:18391219; IDA (has input SPOM_SPATRNALYS.04; part of tRNA wobble position uridine thiolation) PMID:18391219
- slm3 (tRNA (5-methylaminomethyl-2-thiouridylate)-methyltransferase): enables, IEA; IBA

Identifier: GO:0103016
Parent terms: is a sulfurtransferase activity; is a catalytic activity, acting on a tRNA
